GO term: ribose phosphate diphosphokinase activity
Species: Mus musculus
Database: Gene Ontology annotations
Description: Catalysis of the reaction: D-ribose 5-phosphate + ATP = 5-phospho-alpha-D-ribose 1-diphosphate + AMP + 2 H+.
Identifier: GO:0004749
Synonyms: ribose-phosphate pyrophosphokinase activity
Parent terms: is a diphosphotransferase activity
Aspect: molecular function
Evidence codes: IBA biological aspect of ancestor; IDA direct assay; IEA electronic annotation; IMP mutant phenotype; ISO sequence orthology; ISS sequence or structural similarity

Genes annotated directly (4):
- Prps1 (phosphoribosyl pyrophosphate synthetase 1): enables, IDA (part of 5-phosphoribose 1-diphosphate biosynthetic process; has input ATP(4-)) PMID:26175007; IEA; ISS; IBA; 1 more
- Prps1l1 (phosphoribosyl pyrophosphate synthetase 1-like 1): enables, IEA
- Prps1l3 (phosphoribosyl pyrophosphate synthetase 1-like 3): enables, IEA; IBA; ISO
- Prps2 (phosphoribosyl pyrophosphate synthetase 2): enables, IMP (part of 5-phosphoribose 1-diphosphate biosynthetic process; part of pentose-phosphate shunt) PMID:24855946; IDA (part of 5-phosphoribose 1-diphosphate biosynthetic process; occurs in cytosol; has input ATP(4-)) PMID:26175007; IEA; ISS; 2 more
